# PMC9091241-41598 2022 11720 MOESM2 ESM.docx-70-PBX3 PBX3

Organism: Homo sapiens
Source: Enrichr library Rummagene transcription factors
Set type: gene sets mined from supplementary tables of open-access papers
Resource: https://rummagene.com/

Genes (47):
- APOLD1 (apolipoprotein L domain containing 1)
- AQP1 (aquaporin 1 (Colton blood group))
- ARHGEF25 (Rho guanine nucleotide exchange factor 25)
- BCL2 (BCL2 apoptosis regulator)
- CDKAL1 (CDKAL1 threonylcarbamoyladenosine tRNA methylthiotransferase)
- CTNNB1 (catenin beta 1)
- EPB41L2 (erythrocyte membrane protein band 4.1 like 2)
- FAM193A (family with sequence similarity 193 member A)
- FGF9 (fibroblast growth factor 9)
- FOXC1 (forkhead box C1)
- IGF1 (insulin like growth factor 1)
- INPP5A (inositol polyphosphate-5-phosphatase A)
- KDF1 (keratinocyte differentiation factor 1)
- KDM4B (lysine demethylase 4B)
- KLF14 (KLF transcription factor 14)
- KLF5 (KLF transcription factor 5)
- LCORL (ligand dependent nuclear receptor corepressor like)
- LRCH1 (leucine rich repeats and calponin homology domain containing 1)
- LRP4 (LDL receptor related protein 4)
- LTBP2 (latent transforming growth factor beta binding protein 2)
- MARK3 (microtubule affinity regulating kinase 3)
- MEF2A (myocyte enhancer factor 2A)
- MEIS1 (Meis homeobox 1)
- MEX3C (mex-3 RNA binding family member C)
- MSRA (methionine sulfoxide reductase A)
- NCOA7 (nuclear receptor coactivator 7)
- NFATC2 (nuclear factor of activated T cells 2)
- NSD3 (nuclear receptor binding SET domain protein 3)
- PDE8A (phosphodiesterase 8A)
- PDGFC (platelet derived growth factor C)
- PLXNB2 (plexin B2)
- PPM1E (protein phosphatase, Mg2+/Mn2+ dependent 1E)
- PPP2R2D (protein phosphatase 2 regulatory subunit Bdelta)
- PTPRD (protein tyrosine phosphatase receptor type D)
- RGS6 (regulator of G protein signaling 6)
- RNASEH2B (ribonuclease H2 subunit B)
- SLC30A5 (solute carrier family 30 member 5)
- SYT1 (synaptotagmin 1)
- SZT2 (SZT2 subunit of KICSTOR complex)
- TERT (telomerase reverse transcriptase)
- TGFBR2 (transforming growth factor beta receptor 2)
- THADA (THADA armadillo repeat containing)
- TOP3A (DNA topoisomerase III alpha)
- WDR7 (WD repeat domain 7)
- XPR1 (xenotropic and polytropic retrovirus receptor 1)
- YES1 (YES proto-oncogene 1, Src family tyrosine kinase)
- ZMAT2 (zinc finger matrin-type 2)

Study: PMC9091241
